Organism: Homo sapiens
Source: miEAA, miRTarBase mature

microRNAs (45):
hsa-let-7b-5p, hsa-miR-1273h-5p, hsa-miR-130b-3p, hsa-miR-149-3p, hsa-miR-153-5p, hsa-miR-155-5p, hsa-miR-1827, hsa-miR-1910-3p, hsa-miR-2277-3p, hsa-miR-24-3p, hsa-miR-3065-5p, hsa-miR-30b-3p, hsa-miR-320a-3p, hsa-miR-3612, hsa-miR-3660, hsa-miR-3689a-3p, hsa-miR-3689b-3p, hsa-miR-3689c, hsa-miR-383-3p, hsa-miR-4284, hsa-miR-4327, hsa-miR-4526, hsa-miR-455-3p, hsa-miR-4662a-5p, hsa-miR-4695-5p,
hsa-miR-4728-5p, hsa-miR-6499-3p, hsa-miR-650, hsa-miR-6511a-5p, hsa-miR-6516-5p, hsa-miR-665, hsa-miR-6779-5p, hsa-miR-6780a-5p, hsa-miR-6785-5p, hsa-miR-6799-5p, hsa-miR-6807-5p, hsa-miR-6871-5p, hsa-miR-6883-5p, hsa-miR-7-1-3p, hsa-miR-7-2-3p, hsa-miR-7106-5p, hsa-miR-7977, hsa-miR-8485, hsa-miR-877-5p, hsa-miR-93-5p

microRNA set: PAPOLA
